Organism: Homo sapiens
Source: ChEA3 tissue library, fibroblast
Content: genes co-expressed with the factor in samples of this tissue

Co-expressed genes (300):
ADAM20P2, RGS17, CTB-96E2.2, CH507-254M2.5, OR5P2, OR5P4P, RP3-344J20.1, BLTP3B, HMGB3P22, CTC-436P18.5, ASIP, AC005094.2, TRBVA, AC090625.1, OR7E162P, RSL24D1P6, OR5BA1P, SMARCAD1, MED13, WAPL, ATF7IP, RP11-351E7.2, TRIM2, RP11-214O14.1, BIRC6,
CDRT15P1, OR5E1P, CDK12, PIK3C2A, TAOK1, STX17, RP11-181C21.4, RANBP2, RNF169, CEP350, USP17L23, PHLPP2, RP11-348H3.2, RP11-63A23.2, KLF12, WDFY3, AMZ1, MON2, DDI2, HSPE1P28, BMPR2, UBE2V1P6, BRAF, RP11-267N12.2, ZBED6,
DDX6, RP3-508D13.1, RP11-578O24.2, OPHN1, RLF, RP11-397E7.4, PKD1L1, PPP4R2, SMG1P3, ALMS1, BDP1, SMARCE1P6, RIMOC1, SETX, SCYL2, AFF4, AKAP11, DICER1, SMIM43, RLIM, RP11-208G20.3, GBGT1, GAPVD1, ZDBF2, RP5-1077B9.5,
TTC3, MIB1, RP11-766H1.1, TAFA2, RP11-291H24.1, REST, RP11-328J14.2, RP11-88H1.1, RP4-533D7.3, ZDHHC21, BTC, BTAF1, TASOR2, ICE1, ATM, ZBTB34, CHD6, DST, WRN, ASCC3, ZNF460, CCDC6, NSD1, CTD-2017D15.1, CTD-2195M18.2,
PARP8, RP11-144C15.2, NBPF26, BPI, ANKRD17, CTB-10G5.1, RP11-454L9.2, CD2AP, RPL7L1P11, PGGT1BP2, SOCS4, RALGAPA1, ERVFRD-3, CAMSAP2, EDRF1, ARFGEF1, PANK3, NCOA3, APBB2, UTRN, RP11-405L18.4, SMG1P1, TMPRSS11A, CLPX, MYLK4,
AC012066.1, DEFB122, OR7E55P, NUFIP2, KRT18P10, AP1AR, AP000769.1, TPR, ZNF845, SUCLG2P2, STRN, ARL6IP1P3, RP11-741G21.1, KRIT1, ARFGEF2, KMT2C, SMCHD1, AC024082.3, SP4, TET2, AC079305.5, RXFP1, SLMAP, RNMT, SYT10,
SEPTIN7P1, HECTD2, TJP1, BRWD3, CPSF2, MIER3, RICTOR, PCMTD1P7, ASXL2, CEP192, NF1, ZNF292, LRBA, HELZ, KMT5B, HMGB3P32, TIGD1, MTND5P3, LATS1, SACS, MTND4P1, UBR5, TXNP2, ARL5B, ZBTB37,
DPY19L2, CENPVL1, RP11-141O19.1, FGD6, OCM, ZNF214, G3BP2, RP1-73A14.1, DRC11L, GNA13, SMG1, LTN1, RPEP1, TOP2B, VPS13B, RIF1, LRRC37A15P, KDM5B, ACAP2, PHF3, ZNF606, ZNF417, UPF2, ALG1L12P, DMXL1,
YES1, SMAD6, EPC2, AC074141.1, RP11-894J14.5, HIVEP1, WDCP, CYB5D1, AC073325.2, USP9X, JMJD1C, PRR14L, PRKDC, UHMK1, GCSAML, RP11-421K23.1, RPL7L1P13, CAPRIN1, SCAF8, RP11-14I17.1, SEC24B, FRG2C, MTRNR2L1, RNF128, PPAT,
DNAJC10, PAXBP1, MTUS1, DIP2B, MACF1, AHCTF1, BCL11A, AC004076.7, ZNF462, NBAS, MTMR7, RP11-734J24.1, DYRK1A, ELF2, CTD-2073O6.1, NACAP6, HEATR1, IPMK, BBX, MTRNR2L10, AC004383.3, MMP16, BAZ2B, HECTD1, RPS23P9,
PRICKLE2, VMA21, RALGAPB, QSER1, RPL37P15, ASH1L, SECISBP2L, MTX3, GCLC, OR4K2, ARHGAP5, CHML, RMND5A, UBN2, TRAPPC6B, ETV1, BRWD1, SP3, MIA3, RP11-709A23.2, PPIP5K2, EML4, USP25, MSH3, HAPSTR1,
CCND2, PDS5A, CH17-472G23.2, RP11-447H19.4, DDX60L, RPS15AP40, POMK, BTF3P8, CXorf66, KRT18P3, MGA, RPL12P44, TRIP12, RBM27, ZNF790, GPATCH2L, RPL36P16, ZNF106, BACH1, MICU3, JMY, N4BP2, MYSM1, COX6A1P3, C10orf90

Transcription factor: ZNF81 (zinc finger protein 81)
